# positive regulation of DNA strand elongation

Organism: Rattus norvegicus
Source: Gene Ontology annotations
Aspect: biological process
Evidence codes: ISO sequence orthology

Any process that increases the rate, frequency or extent of DNA strand elongation. DNA strand elongation is the DNA metabolic process in which an existing DNA strand is extended by activities including the addition of nucleotides to the 3' end of the strand.

Genes annotated directly (1):
- Pot1 (protection of telomeres 1): involved in, ISO

Identifier: GO:0060383
Parent terms: is a positive regulation of DNA metabolic process; is a regulation of DNA strand elongation
Regulates: positively regulates DNA strand elongation
